Organism: Mus musculus
Source: Enrichr library JASPAR PWM Mouse 2025
Set type: genes with a predicted binding motif of a transcription factor near the promoter
Resource: https://jaspar.elixir.no/

Genes (2500):
4833439L19Rik, 6430548M08Rik, A3galt2, A4galt, Aadacl4, Aadat, Aagab, Aass, Abat, Abca1, Abcb1b, Abcd2, Abcf2, Abcg4, Abhd10, Abhd18, Abi1, Ablim1, Abo, Acaa1a, Acaa2, Acacb, Acad10, Acad8, Acan,
Acap3, Acbd3, Acbd4, Acer2, Ccr9, Ackr4, Aco2, Acod1, Acot1, Acp7, Acsf2, Actl7b, Actn1, Actn4, Acvr1c, Acvr2b, Acvrl1, Adam10, Adam28, Adamts17, Adamts5, Adamtsl1, Adamtsl5, Adarb1, Adarb2,
Adat3, Adcy4, Adcy6, Add2, Adgre5, Adgrv1, Adig, Adm, Adnp2, Adprhl1, Adrm1, Adss2, Afap1l1, Afap1l2, Ager, Agmat, Ago1, Agpat2, Agxt, Ahcy, Aifm1, Aifm3, Ajap1, Akna, AKR7L,
Akt1s1, Aldh18a1, Aldh1a3, Aldh1l2, Aldh3b2, Aldoc, Alg10, Alk, Alkal1, Alkbh2, Alkbh3, Alkbh6, ALPP, Alyref, Amer1, Amer3, Amfr, Amigo3, Amt, Ang, Angpt4, Ank, Ankdd1a, Ankk1, Ankle1,
Ankrd23, Ankrd27, Ankrd44, Ankrd50, Anks1b, Ano1, Ano8, Antkmt, Antxrl, Anxa2, Anxa4, Anxa5, Anxa9, Aoc1, Dao, Ap1ar, Ap1b1, Ap1g2, Ap1s1, Ap3m2, Ap4m1, Ap5s1, Apba2, Apba3, Apbb1, Aph1a,
Aplf, Apoa1, Apoe, Apol7a, Aptx, AQP12B, Aqp7, Araf, Arap1, Areg, Arf3, Arfgap3, Arhgap11a, Arhgap10, Arhgap42, Arhgap44, Arhgap9, Arhgdig, Arhgef15, Arhgef19, Arhgef2, Arhgef28, Arhgef37, Arhgef7, Arhgef9,
Arid3a, Arid4b, Arl5a, Arl5c, Arl8a, Armcx6, Armh3, ARPIN-AP3S2, Arpp21, Arrdc1, Arsg, Arsi, Dok1, Artn, Asb13, Asb14, Asb16, Asb7, Asb8, Ash2l, Asns, Asph, Asphd1, Aste1, Asxl1,
Atad3a, Atat1, Atg7, Atl2, Atn1, Atosb, Atox1, Atp13a2, Atp13a3, Atp1a4, Atp1b3, Atp1b4, Atp2a1, Atp2b4, Atp6v0e2, Atp8b4, Atp9a, Atpaf2, Atraid, Auh, Axl, Azin2, B3gat1, Babam1, Bacc1,
Bace1, Bahd1, Baiap2l2, Barx1, Bax, Baz1a, Bbln, Bbs4, Bcar1, Bcas1, Bcl10, Bcl11b, Bcl2a1a, Bcl2l2, Bcl3, Bcl7b, Bcl9, Bdh2, Bdkrb1, Bdnf, Begain, Bend6, Bend7, Best2, Bex2,
Bglap, Bhlha15, Bhmt, Bicc1, Bin1, Birc5, Blk, Bloc1s3, Blzf1, Bmp4, Bmpr1b, Bms1, Bnip3, Bnipl, Boc, Bola3, Bpifa1, Bpifb4, Bpifb6, Bpnt1, Brcc3, Brd1, Brd7, Brip1, Brsk1,
Bsn, Bspry, Btbd17, Btf3l4, BUB1B-PAK6, Bzw1, C1d, C1qc, C1ra, C1s1, C4a, Cabp4, Cacna1b, Cacna2d1, Cacnb1, Cacnb4, Cacng6, Cacng7, Cacng8, Cactin, Cadm4, Cadps2, Calml4, CALML5, Camk1,
Camk1d, Camk2a, Camk2b, Camk2n1, Capn1, Capn11, Capn12, Card10, Card14, Carmil2, Ca3, Casp1, Casr, Castor1, Catsper2, Catsperg2, Cav1, Cbl, Cbln1, Cc2d2a, Ccdc13, Ccdc157, Ccdc159, Ccdc167, CCDC169-SOHLH2,
Ccdc178, Ccdc179, Ccdc3, Ccdc39, Ccdc40, Ccdc51, Ccdc88b, Ccdc92b, Ccdc9b, Ccer2, CCL21, Ccl27a, CCL4L2, Ccl8, Ccm2, Ccn2, Ccnd1, Ccnj, Ccnt2, Cct3, Cd160, Cd164l2, Cd19, Cd1d1, Cd200r1,
Cd209a, Cd209b, Cd248, Cd276, Cd300e, Cd300lf, Cd4, Cd44, Cd55, Cd9, Cda, Cdc25b, Cdc42bpb, Cdc42ep4, Cdc42ep5, Cdc5l, Cdca8, Cdcp2, Cdh22, Cdh26, Cdk1, Cdk2, Cdk9, Cdkn1b, Cdkn2d,
Cdpf1, Ceacam19, CEACAM21, Cebpa, Cebpb, Cecr2, Cela3a, Cenpl, Cep104, Cep290, Cep295nl, Cerk, Cers6, Ces1g, CES2, CES3, Ces4a, Cfap20dc, Cfap300, Cfap77, CFC1B, Cfh, Cggbp1, Ch25h, Chadl,
Chaf1a, Champ1, Chchd4, Chd6, Chek1, Chek2, Chmp4c, Chrdl1, CHRFAM7A, Chst10, Chst15, Chst2, Chsy3, Chtf8, Ciao1, Cib4, Cimap1b, Cited1, CKMT1B, Cks1b, CLCA4, Clcf1, Clcn1, Clcn2, Clcnka,
Cldn17, Cldn19, Cldn23, Cldn25, Cldn3, CLDN34, Cldn9, Clec11a, Clec2d, Clec2l, Clec3a, Clip2, Clk3, Clock, Clpb, Clpp, Clptm1, Clstn2, Clstn3, Clvs2, Cmc4, Cmip, Cmtm1, CMTM2, Cmtm7,
Cmya5, Cnga2, Cngb1, Cnksr3, Cnn2, Cnot6, Cnppd1, Cnpy3, Cnpy4, Cntn4, Cntn5, Coasy, Cobll1, Col1a1, Col4a3, Col4a4, Col5a1, Colec11, Commd9, Comtd1, Copg2, Coprs, Cops2, Cops7b, Coro1a,
Coro2b, Cox19, Cox6b2, Coxfa4l2, Cpa6, Cpeb3, Cpne2, Cpne6, Cpne7, Cpt1b, Cpt1c, Creb3l3, Creb3l4, Crhbp, Crim1, Crocc, Crtac1, Crx, Cryba4, Csdc2, Csf2rb, Csmd2, Csnk1d, Csrnp2, Csrp1,
Cst3, Cst7, Csta1, Cstb, Ctbp2, Ctdsp2, Ctrl, Cttn, Ctxn1, Cul7, Cux2, Cwc22, Cx3cl1, Cx3cr1, Cxadr, Cxcl10, Cxcl16, Cxcl3, Cxcr3, Cyb561, Cyb561d2, Cyb5r2, Cyba, Cyfip2, Cyp17a1,
Cyp19a1, Cyp26b1, CYP2A7, CYP3A5, Cyp4f18, CYP4F2, CYP4F8, Cyrib, Czib, Dab2ip, Dact2, Dars2, Dbi, Dbn1, Dcaf12l2, Dcaf15, Dcaf6, Dcaf7, Dcbld1, Dctn2, Dcun1d3, Ddhd1, Ddi2, Ddost, Ddr1,
Ddr2, Ddx56, Decr2, Dedd, Defa6, DEFB105B, DEFB116, DEFB119, DEFB136, Dennd1c, Dennd2a, Dennd2c, Dennd4a, Depp1, Derl2, Derpc, Des, Dexi, Dffb, Dgcr2, Dgkd, Dhcr24, Dhh, Dhodh, Dhx16,
Dhx37, Dhx58, Diaph3, Dido1, Dis3, Disp3, Dixdc1, Dkk3, Dlc1, Dmap1, Dmbx1, Dmtf1, Dmtn, Dnaaf1, Dnaaf3, Dnaaf6, DNAH7, Dnah9, Dnaja3, Dnajb1, Dnajb8, Dnajb9, Dnajc13, Dnal4, Dnase1l2,
Dner, Dnlz, Dnm3, Dock4, Dock6, Dolpp1, Gpt, Dpep2, Dpep3, Dpf2, Dpp3, Dpy19l4, Dpysl3, Dqx1, Drc12, Drg2, Dsc3, Dscam, Dsg1a, Dsn1, Dst, Dusp12, Dusp2, Dusp22, Dux,
DYNLT1, Dynlt4, Dyrk2, Dyrk4, Dzip1, Dzip3, E2f6, Ear3, Ebf4, Ecpas, Eda, Eda2r, Edem3, Ednra, Ednrb, Eea1, Eed, Eef1a2, Efhb, Efna3, Efnb3, Egln3, Egr1, Ehd3, Eif1ax,
Eif3g, Eif3j1, Eif4e1b, Eif4e3, Elfn1, Elfn2, Elmod2, Eloc, Elof1, Eme2, Eml5, Emp2, Enc1, Eng, Enpp1, Entpd4, Eny2, EOLA2, Hlf, Epha10, Epha8, Ephb2, Ephb6, Eppk1, Epx,
Erbb2, Erbb3, Erc2, Erfl, Erg, Erg28, Erich1, Erich5, Erich6b, Ern2, Ero1b, Espnl, Esrp2, Etf1, Ethe1, Etv2, Etv3, Eva1b, Evc2, Ewsr1, Exosc6, Extl3, F13a1, F2rl2, Fadd,
Fads2, Fam107a, Fam110d, Fam111a, Fam120a, Fam120b, Fam131c, Fam135a, Fam171a2, Fam177a, Fam184a, Fam219b, Fam222a, FAM236B, Fam53c, Fam78a, Fam81a, Fam89b, FAM90A19, FAM9B, Fancd2os, Fancg, Far2, Fasn, Fastk,
Fat2, Fbf1, Fbll1, Fbln1, Fbxl3, Fbxl8, Fbxo11, Fbxo4, Fbxo7, Fbxw20, Fbxw7, Fcer1g, FCGR2C, Fcho1, Fcho2, Fcna, Fem1c, Fermt1, Fezf1, Ffar1, Fgf13, Fgf16, Fgf7, Fgf8, Fgfr2,
Fhdc1, Fhl2, Fig4, Fignl2, Fkbp11, Fkbp2, Fkbp6, Fkbp9, Flcn, Flii, Flna, Flnb, Flt1, Flt3, Flvcr1, Fndc11, Fndc3a, Fndc3b, Foxj1, Foxn3, Foxo6, Foxp4, Foxq1, Foxr2, Foxred2,
Fpgs, Fpr2, Frat1, Frem1, Frem3, Frey1, Frrs1l, Frs2, Fryl, Fscn2, Fshr, Ftcd, Ftsj3, Fut4, Fut9, Fzd9, Fzr1, Gabarapl2, Gabra1, Gabrg1, Gabrp, Gal3st3, Gal3st4, Galnt15, Galnt18,
Galnt9, Galntl6, Galp, Galr1, Gapdh, Gapdhs, Gapvd1, Garem1, Garre1, Gas2, Gata4, Gata6, Gbp4, Gbp6, Gcdh, Gclc, Gdf7, Gdnf, Gemin4, Gfra1, Gfra4, Gga2, Ggnbp2, Ggps1, GGTLC1,
Ghdc, Ghsr, Gins3, Gja3, Gja8, Gjb4, Glce, Gli1, Glis2, Gls2, Gltpd2, Gmeb2, Gmnn, Gmppa, Gnai3, Gnal, Gnat1, Gng13, Gng2, Gng8, Gnl1, Gnpda1, Golm2, Golt1a, Gosr1,
Gp6, Gpc2, Gpc3, Gpn1, Gpr108, Gpr12, Gpr142, Gpr20, Gpr25, Gpr27, Gpr3, Gpr61, Gpr68, Gps2, Gpx4, Gramd2b, Gria4, Grik1, Grik5, Grin2c, Grm2, Gsdma, Gsdmc, Gstcd, Gstm1,
Gstp1, Gtf2ird1, Gtf3c3, Guca2a, Gucy1a1, Gucy1b1, Gxylt1, Gys2, Gzmb, H1f7, H2al3, H4C15, Hacd3, Hace1, Hamp, Hao2, Hapln1, Haus6, Havcr1, HBA2, Hccs, Hdac1, Hdac6, Hdac7, Hdgfl3,
Hdlbp, Hdx, Helt, Hemgn, Hemk1, Herc3, Hey1, Hfe, Hgsnat, Hhipl2, Hic1, Hif3a, Higd2a, Hip1, Hipk1, Hipk4, HLA-DOA, Hmbox1, Hmg20a, Hmgcr, Hmgcs1, Hmgn1, Hmgn3, Hmx1, Hnf1a,
Hnrnpc, Hnrnph1, Hnrnpll, Homer2, Homer3, Hoxa10, Hoxb13, Hoxb2, Hoxc11, Hoxc13, Hoxc8, Hoxd10, Hp1bp3, Hpx, Hrh3, Hrk, Hs3st3b1, Hscb, Hsd11b2, Hsd17b1, Hsd17b14, Hsd3b1, Hsdl1, Hsf1, Hsp90aa1,
Hspa2, Hspa8, Hspbp1, Hspe1, Htr3a, Hyal2, Icosl, Id1, Ifi211, Ifit3, Ifitm10, Ifitm5, Ifna7, Ifnl2, Ifrd2, Ift25, Ift52, Iftap, Igfals, Ighmbp2, Igsf23, Igsf8, Ikbke, Il11, Il17f,
Il27, Il34, Il36b, Il9r, Ilrun, Inafm2, Ing3, Inhca, Inpp5j, Insl3, Ints12, Ints15, Ints6, Invs, Ip6k3, Ipcef1, Ipo13, Ipo5, Ipo7, Ipp, Iqank1, Iqgap2, Iqgap3, Irs2, Islr,
Islr2, Isx, Itgb8, Itih3, Itm2c, Itpr1, Itpr2, Itpr3, Iyd, Jak1, Jak2, Jak3, Jmjd7, Jmjd8, Jmy, Josd2, Jph1, Jpt2, Jrk, Jup, Kank2, Kank4, Kansl1, Kat2a, Kat5,
Kat6a, Katna1, Kbtbd11, Kcna1, Kcna10, Kcnab3, Kcnc3, Kcnd1, Kcne1, Kcne3, Kcng2, Kcnh2, Kcnh5, Kcnh7, Kcnip3, Kcnj10, Kcnj11, Kcnj15, Kcnj9, Kcnk12, Kcnk16, Kcnk7, Kcnmb1, Kcnmb3, Kcnq2,
Kcnq3, Kcns1, Kcnt2, Kcp, Kctd1, Kctd11, Kctd14, Kctd16, Kctd21, Kctd6, Kdelr1, KHDC1L, KIAA0040, KIAA1755, Kif18a, Kif21a, Kif26b, Kif3c, Kifc3, Kirrel1, Kiss1, Kiss1r, Klc3, Klc4, Klf10,
Klf16, Klhdc3, Klhdc8b, Klhdc9, Klhl13, Klhl20, Klhl3, Klhl30, Klhl31, Klhl32, Klhl33, Klhl34, Klk1, Klk10, Klk6, Klrb1, Klrc1, Kmt5b, Kncn, Kng1, Kntc1, Kpna2, Kpna7, KRABD1, Kremen1,
Krt26, Krt71, Krt80, Krt84, KRTAP10-11, KRTAP13-3, Krtap4-1, KRTAP4-3, KRTAP4-5, KRTAP5-11, Krtap5-2, Krtcap2, Krtcap3, Lad1, Lag3, Lamc3, Laptm5, Lca5, Lce1m, Lck, Lcn12, Nrl, Lcn2, Ldaf1, Ldlr, Ldlrad3,
Ldlrad4, Ldlrap1, Leap2, Lefty1, Lgals12, Lgals3, Lhcgr, Lhfpl6, Lhfpl7, Lhx5, Lifr, LILRB5, Lim2, Lin28b, Lin54, Lingo1, Lingo2, Litaf, Lman1l, Lmo1, Lmx1a, Lmx1b, Lnpep, Lnpk, LOC102724023,
LOC102724428, LOC107987479, LOC112694756, Lonp1, Lonrf2, Lox, Lratd1, Lrrn4, Lrfn3, Lrfn4, Lrif1, Lrig1, Lrp3, Lrrc1, Lrrc15, Lrrc23, Lrrc38, Lrrc42, Lrrc45, Lrrc4b, Lrrc59, Lrrc7, Lrrc74a, Lrrc75b, Lrrc8d,
Lrrfip1, Lrrk2, Lrtm2, Lsm4, Lsm5, Lsm6, Ltbp3, Ltbr, Ltc4s, Luc7l3, Ly6g6f, LY6S, Lyn, Lypd2, Lypd3, Lypla2, Lyrm7, Lzts3, Macf1, Mad2l1bp, Madcam1, Mafg, Magea10, Mageb2, Mageb6-ps,
Maged1, Maged2, Magi2, Magix, Mall, Man2a1, Mansc1, Maoa, Map3k14, Map3k20, Map3k9, Map4k2, Map4k3, Map7d1, Mapk4, Mapre2, Marchf11, Marchf4, Marchf5, Marchf9, Mast2, Matn3, Matn4, Max, Mbd4,
Mbd5, Mccc2, Mcf2l, Mcfd2, Mcm7, Mctp1, Mcu, Mdfi, Mdk, Mdm2, Mea1, Meaf6, Meak7, Med31, Mef2a, Mef2d, Memo1, Men1, Mepce, Mesp2, Mest, Mettl1, Mettl15, Mfng, Mfsd2b,
Mfsd8, Mgarp, Mgat4a, Mideas, Mif4gd, Miga2, Miip, Mims2, Mindy4, Mipep, MIURF, Mkks, Mkx, Mlec, Mlkl, Mlxipl, Mmab, Mmel1, Mmp11, Mmp13, Mmp14, Mmp17, Mmp2, Mmp24, Mmp28,
Mmrn2, Mob2, Mocos, Mogat2, MOGAT3, Morc4, Morn4, Mospd1, Moxd1, Mpc2, Mpdu1, Mpg, Mphosph6, Mpig6b, Mplkip, Mpped1, Mpz, Mrc1, Mrc2, Mrgbp, Mrgprx1, Mrm1, Mroh2a, Mroh5, Mroh6,
Mrpl18, Mrpl21, Mrpl33, Mrpl34, Mrpl37, Mrpl4, Mrpl41, Mrpl43, Mrpl54, Mrps25, Mrps34, Mrps35, MS4A6A, Msantd5, Msx2, Mt3, Mag, Mtch1, Mterf1a, Mthfsd, Mtmr4, Mtss1, Mtus1, Mvb12b, Mvd,
Mx1, Mxd3, Mybl1, Mycbp2, Mycn, Myct1, Myef2, Myh6, Myl10, Myl7, Myl9, Myo15a, Myo1b, Myo1e, Myo1g, Myo3a, Myo3b, Myo6, Myo7a, Myo9b, Myod1, Myom3, Myoz3, Myrf, Mzf1,
N4bp3, Nadk, Nalcn, Nanos1, Nanos2, Nanos3, Napsa, Nat8, Nav1, Ncald, Ncam1, Ncapg, Nckap5l, Ncmap, Ncoa2, Ncor2, Ncs1, Ndc1, Ndc80, Ndel1, Ndrg1, Ndufab1, Ndufaf1, Ndufb11, Ndufb6,
Ndufs4, Nectin2, Negr1, Nek1, Nek11, Nek8, Nell2, Nenf, Neto1, Neu2, Nexn, Nfasc, Nfe2l1, Nfkbib, Nfkbiz, Ngfr, Ngrn, Nhej1, Nhlh1, Nhsl3, Nicol1, Nid2, Ninj2, Nipal4, Nipsnap2,
Nipsnap3a, Nit1, Nkain4, Nkpd1, Nkx1-2, Nkx2-1, Nkx2-3, Nkx2-6, Nkx6-1, Nle1, NLGN4Y, Nlrp4e, Nlrp9b, Nmral1, Nmur1, Noc3l, Noct, Nod2, Myc, Nol4, Nol6, Nop16, Notch1, Notch3, Nova2,
Npepps, Npffr2, Nppc, Npr1, Npr2, Nprl2, Nqo1, Nr0b2, Nr2c2, Nr2e3, Nr3c1, Nrarp, Nrbf2, Nrbp2, Nrep, Nrn1, Nsg2, Nsun5, Nt5dc3, Ntng2, Ntrk1, Nubp2, Nudcd1, Nudt15, Nudt16,
Nudt7, Nup107, Nup214, Nup62, Nup62cl, Nvl, Nwd1, Nxf2, Nxn, Nxpe4, Nxph3, Nynrin, Oas1b, Oas2, Obp2b, Obscn, Olfm2, Olig2, Onecut1, Or10a3, Or10ad1, OR10H2, Or10x1, OR14C36, Or1n2,
OR2A1, Or2a14, Or2ag2, OR2AK2, Or2h1, OR2T5, OR4A16, Or4c15, Or4d2, OR4X2, Or52n4, OR5AC2, Or5an1, Or5b3, OR5H15, OR5P2, Or6b3, OR7A17, OR7G1, OR8G5, Or8k3, Orai3, Orm2, Ormdl3, Osbpl3,
Osbpl7, Otog, Otud3, Oxct2a, Oxsr1, P2rx2, P2ry4, P4htm, Pa2g4, Pabpc1l2b, Pacc1, Padi1, Padi3, Pagr1a, Pak1ip1, Pak4, Palm3, Pamr1, Panx1, Paqr4, Paqr5, Pard6b, Parp3, Parvb, Pax3,
Pbld1, Pcare, Pcbp3, Pcdh1, Pcdh10, Pcdhb16, Pcdhb5, Pcnx2, Pcnx4, Pcp2, Pcsk4, Pcyox1, Pcyt2, Pdcd10, Pdcd4, Pdcd7, Pde11a, Pde4b, Pde4dip, Pde5a, Pde6d, Pdhx, Pdia3, Pdia5, Pdk4,
Pdlim2, Pdpk1, Pdpn, Pdrg1, Pdzd2, Peak1, Pear1, Peg3, Pemt, Pex11g, Pex3, Pex39, Pex5, Pfas, Pgam2, Pgc, Pgm5, Phactr4, Phc3, Phf1, Phf10, Phf11, Phf5a, Phlda2, Phox2a,
Pi4ka, Pianp, Pias4, Pigu, Pik3r1, Pik3r2, Pim3, Pimreg, Pink1, Pip5k1a, Pirt, Pitpna, Pitrm1, Pitx3, Piwil2, Pjvk, Pkmyt1, Pkn1, Pknox2, Pkp3, Pla2g12b, Pla2g2c, Pla2g2f, Pla2g3, Plaat1,
Plaat5, Plac9, Plbd2, Plcb2, Plcb3, Plcd1, Plcd3, Plch2, Pld6, Plec, Plekha7, Plekhd1, Plekhf1, Plekhf2, Plekhg2, Plekhg6, Plekhh3, Plekhm3, Plekhn1, Plekho1, Plekho2, Plin1, Plin2, Plin4, Plk1,
Pllp, Plp2, Plpbp, Plppr2, Plppr4, Plscr1, Plxdc1, Plxna4, Plxnb2, Pmaip1, Pmel, Pmepa1, Pnck, Pnldc1, Pnliprp1, PNMA6F, POC1B-GALNT4, Polh, Polr1d, Polr1h, Polr2h, Polr2m, Pon2, Pop5, Pou2af3,
Pou2f2, Pou3f1, Pou4f2, Pou6f1, Ppa1, Ppargc1b, Ppic, Ppil1, Ppil6, Ppip5k1, Ppl, Ppm1l, Ppp1cb, Ppp1cc, Ppp1r11, Ppp1r26, Ppp1r9b, Ppp2ca, Ppp3ca, Ppy, Pram1, PRAMEF7, Prdm13, Prdm4, Prdm5,
Prdx5, Prelid1, Prickle1, Prkag2, Prkca, Prkra, Prl, Prlh, Prlhr, Prnd, Prnp, Prom1, Proz, Prpf31, Prph2, Prps2, Prpsap1, Prr15, PRR23B, Prr35, Prr5l, Prss2, Prss38, Prss41, Prss56,
Prune2, Psenen, Psma7, Psmb4, Psmc5, Psmd1, Psmd4, Psmg1, Ptbp2, Ptcra, Ptdss2, Ptgds, Ptges2, Ptgfr, Ptgfrn, Pth1r, Ptk6, Ptk7, Ptpmt1, Ptpn12, Ptpra, Ptpru, Pttg1, Pum1, Purg,
Pus1, Pwwp2a, PWWP4, Pxdn, Tns1, Pycr1, Pygb, Pygm, Pyroxd2, Pyy, Pzp2, Qprt, Qtman, R3hcc1, Rab26, Rab40b, Rab40c, Rab43, Rab9, Rabgap1l, Rad54l2, Rad9a, Rag1, Rai14, Rai2,
Ralgps1, Ramp1, Ramp3, Ranbp1, Ranbp10, Ranbp9, Rap2a, Rapgef3, Raph1, Rarres2, RASA4B, Rasal3, Rasd2, Rasgef1a, Rasgrf1, Rasgrp1, Rasgrp2, Rasl10b, Rassf3, Rassf8, RBAK-RBAKDN, Rbbp7, Rbbp8nl, Rbbp9, Rbm15,
Rbm24, Rbm5, Rbm8a, Rbms1, RBMY1D, Rbsn, Rchy1, Rcor2, Rcor3, Rdh16, Recql5, Reep5, REG1B, Reps1, Ret, Retreg1, Rev3l, Rflnb, Rgl3, Rgmb, Rgs10, Rgs9bp, Rhbdf1, Rhbdl1, Rhobtb3,
Rhod, Rhof, Ribc1, Ric1, Rimbp2, Rimklb, Rims2, Rin2, Rinl, Ripk4, Ripor1, Ripply2, Rlf, Rmdn3, Rmp64, Rnase1, Rnase12, Rnaseh2a, Rnaseh2b, RNASET2, Rnd1, Rnf112, RNF113A, Rnf122, Rnf125,
Rnf126, Rnf13, Rnf151, Rnf180, Rnf183, Rnf19a, Rnf2, Rnf223, Rnf24, Rnf26, Snurf, Rnf7, Rnf8, Rnps1, Robo3, Rogdi, Rom1, Rora, Rorc, Rph3al, Rpl26, Rplp2, Rpp25, Rps13, Rps14,
Rps2, Rps23, Rps6kc1, Rps6kl1, Rps8, Rras, Rrp36, Rsad2, Rsph9, Rsrc2, Rsu1, Rtl8c, Rtn4rl2, Rufy1, Rundc3a, Runx3, Rwdd4a, Rxylt1, Ryr1, S100a14, S100a9, S1pr5, Sack1c, Sack1h, Samd10,
Samd13, Samd4, Sap30, Sardh, Saxo1, Saxo3, Sbf1, Sbk1, Sbno2, Scaf1, Scamp1, Scamp5, Scara5, Scart1, Scd1, Scgb3a1, Scn1b, Scn4a, Sco2, Scoc, Sdf2l1, Sdhb, Sdk1, Sdr42e1, Sec14l2,
Sec61b, Sectm1b, Sel1l, Selenok, Selenon, Selenop, Sema4a, Sema5a, Senp1, Senp2, Sepsecs, Septin12, Septin14, Septin2, Sergef, SERHL2, Serp2, SERPINA1, Serpina1f, SERPINA3, Serpina9, SERPINB1, Serpinb6a, Serpinb9, Serpinf1,
Serpini1, Sertad3, Sertad4, Setd1b, Setd7, Sez6l2, Sf3a1, Sfta2, SFTPA2, Sftpb, Sfxn5, Sgca, Sgce, Sgcg, Sgk3, SGO2, Sgpl1, Sgsm2, Sh2b1, Sh2b3, Sh2d3c, Sh2d4b, Sh3d19, Sh3pxd2a, Sh3pxd2b,
Shank3, Shc1, Shisa7, Shisa9, Shisal1, Shisal2b, Shmt1, Shpk, SIAH1, Sidt1, Sidt2, Siglec15, Siglece, Siral2, Sirpb1a, Sirt1, Sirt3, Six6, Skor2, Skp1, Sla2, Slamf9, Slc12a7, Slc14a1, Slc15a1,
Slc16a14, Slc16a6, Slc17a8, Slc19a1, Slc1a4, Slc1a6, Slc22a13, Slc22a5, SLC22A9, Slc23a1, Slc25a1, Slc25a15, Slc25a2, Slc25a23, Slc25a28, Slc25a3, Slc25a30, Slc25a37, Slc25a4, Slc25a41, Slc25a44, Slc25a47, Slc25a53, Slc26a6, Slc26a9,
Slc27a1, Slc29a3, Slc29a4, Slc2a10, Slc2a9, Slc30a8, Slc31a1, Slc33a1, Slc33a2, Slc34a1, Slc34a3, Slc35d3, Slc35e4, Slc35f1, Slc38a1, Slc38a3, Slc39a11, Slc39a14, Slc41a2, Slc44a5, Slc45a1, Slc46a2, Slc48a1, Slc4a11, Slc4a5,
Slc50a1, SLC60A2, Slc66a1, Slc6a13, Slc6a20b, Slc6a4, Slc6a7, Slc75a1, Slc7a10, Slc7a14, Slc7a3, Slc7a1, Slc7a4, Slc7a6, Slc8a2, Slc9a2, SLCO1A2, Slco5a1, SLFN11, SLFN12L, Slit3, Slitrk1, Slitrk4, Slpi, Slurp1, Smad1,
Smarce1, Smc1a, Smc4, Smg1, Smg8, Smg9, Smim1, Smim12, Smim20, Smim29, Smim3, Smim40, Smpd2, Smpd3, Smpdl3b, Smtnl2, Smyd3, Snap25, Snap29, Snapc2, Sncaip, Sncg, Snd1, Snrpa1, Snta1,
Sntb1, Snw1, Snx12, Snx25, Snx7, Soat2, Socs2, Socs3, Socs5, Sort1, Sost, Sox18, Sp140, Spaca1, Spaca9, Spag9, Spam1, SPATA31F1, Spc24, SPDYE21, Specc1, Speg, Spem1, Spem2, SPIN2B,
Spin4, SPINK9, Spint1, Spmip6, Spmip9, Spns1, Spock1, Spock2, Spon2, Spop, Sppl2a, Sprn, Spsb3, Spsb4, Sptlc2, Srarp, Srd5a3, Srgap1, Srms, Srpra, Srr, Srrm3, Ssc5d, Ssh3, SSX4B,
St14, St6galnac5, St8sia1, Stac2, Stac3, Stard13, Stat3, Stat5a, Stat5b, Steep1, Stil, Sting1, Stk11ip, Stk24, Stk4, Stmn1, Stoml1, Stpg3, Strada, Stum, Stx16, Stx4a, Stxbp5l, Styx, Styxl2,
Sugct, Sulf1, Sulf2, SULT1A4, Sult2a1, Sult4a1, Sumo1, Sun1, Supt16, SUPT20HL2, Susd2, Sv2b, Svs3a, Syap1, Sycp2, Sycp3, Sympk, Sync, Syncrip, Syndig1l, Syne3, Syngr2, Synm, Synpo, Syt15,
Syt2, Syt6, Szrd1, TAAR8, Tac4, Tacr1, Tacr2, Tacr3, Taf6, Tafa3, Tafa4, Tafazzin, Taldo1, Tank, Taok1, Tapbpl, Tas1r3, TAS2R10, Tasor2, Tbc1d1, Tbc1d10c, Tbc1d14, Tbc1d15, Tbc1d16, Tbc1d17,
Tbc1d4, Tbkbp1, Tbl1x, Tbpl1, Tbx6, Tbxa2r, Tc2n, Tceal6, Tcf20, Tcf7l2, Tcfl5, Tchhl1, Tcl1, TCL1B, Tcp1, TCP10L, Tdo2, Tead2, Tead3, Tecr, Tekt4, Tektip1, Tent5c, Terb1, Terf2,
Tesc, Tesmin, Tex13d, Tex19.1, Tex2, Tex29, Tex44, Tex52, Tfap2a, Tff1, Tff3, Tfg, Tfpi, Tfpt, Tgfb1i1, Tgfbr2, TGIF2LY, Tgm3, Thap12, Thbd, Thbs2, Thbs3, Them5, Thsd7b, Thtpa,
Thyn1, Tial1, Tiam2, Tifa, Timm8a1, Timp2, Tinagl1, Tincr, Tirap, Tlx1, Tmbim4, Tmc6, Tmc8, Tmed1, Tmem11, Tmem114, Tmem119, Tmem127, Tmem130, Tmem138, Tmem14a, Tmem150b, Tmem151b, Tmem168, Tmem176b,
Tmem18, Tmem181a, Tmem183a, Tmem184b, Tmem190, Tmem205, Tmem210, Tmem229a, Tmem229b, Tmem231, Tmem235, Tmem247, Tmem254, Tmem37, Tmem44, Tmem45b, Tmem59, Tmod2, Tmod3, Tmprss13, Tmprss4, Tmprss5, Tmprss9, Tmt1a, Tmt1b,
Tmtc3, Tmtc4, Tnfaip8l2, TNFRSF10D, Tnfrsf14, Tnfrsf19, Tnfrsf25, Tnip1, Tnni3, Tns2, Tob1, Tom1l2, Tomm6, Top1mt, Top6bl, Topbp1, Tox4, Tpcn2, Tpgs1, Tpk1, Tppp3, Tpsb2, Trabd2b, Tradd, Trafd1,
Tram2, Trappc6a, Trerf1, Trib1, TRIM22, Trim26, Trim35, Trim36, Trim43b, Trim44, Trim50, TRIM6-TRIM34, Trim69, Trmt10b, Trmt2a, Trmt9b, Trmu, Trnau1ap, Tro, Trp53rkb, Trpa1, Trpc3, Trpc5, Trpm3, Trpv1,
Tsacc, Tsc22d2, Tsen34, Tsga10ip, Tshz3, Tsks, Tsnaxip1, Tspan2, Tspan31, Tspan32, Tspan4, Tspan9, Tssk2, Ttc34, Ttc39b, Ttc9c, Ttyh2, TUBA3C, Tubb4a, Tufm, Tvp23a, Twist1, Twsg1, Txlng, U2af1l4,
Uap1, Uba3, Ubac1, Ube2d1, Ube2v1, Ube4b, Uba52, Ubl4a, Uck2, Ucma, Ufd1, Ugt1a7c, Unc119b, Unc13c, Unc13d, Unc5cl, Unc79, Ung, Upk1a, Uqcr11, Urad, Uri1, Usf3, Usp12, Usp22,
Usp25, Usp29, Usp30, Usp32, Usp33, Usp35, Usp36, Usp40, UTP14C, Utp4, Utrn, Uxt, Vangl2, Vapa, Vasn, Vcf2, Vcpkmt, Vdac2, VN1R4, VN1R5, Vps26b, Vps33a, Vps37b, Blm, Vrk1,
Vrk2, Vrk3, Vsig2, Vsir, Vsx2, Vwa5b2, Washc3, Wbp1, Wbp2, Wdr13, Wdr33, Wdr6, Wfdc1, Wfdc2, Wfikkn1, Wfikkn2, Whrn, Wnt4, Wnt9a, Wrn, Wsb1, Wsb2, Wwc1, Wwc2, Wwtr1,
Xiap, Xkr5, Xkr7, Xpo5, Yipf1, Yipf3, Yju2, Ypel2, Ypel3, Ypel4, Ythdf1, Ywhab, Zap70, Zbtb10, Zbtb16, Zbtb47, Zc3hav1l, Zc3hc1, Zdhhc20, Zdhhc21, Zfand2a, Zfc3h1, Zfhx2, Zfp1, Zfp148,
Zfp185, Zfp24, Zfp260, Zfp277, Zfp287, Zfp3, Zfp30, Zfp367, Zfp385a, Zfp385c, Zfp423, Zfp536, Zfp575, Zfp609, Zfp628, Zfp64, Zfp653, Zfp654, Zfp74, Zfp775, Zfp787, Zfp92, Zfta, Zmat1, Zmiz2,
ZNF226, ZNF233, ZNF248, ZNF274, ZNF280B, ZNF334, ZNF34, ZNF395, ZNF429, ZNF45, ZNF724, ZNF747, ZNF780A, ZNF845, Znhit1, Zp2, Zp3, Zscan20, Zscan21, Zswim3, Zswim8, Zswim9

Gene set: ZFP809
